Phenotype: muscle cell of abdominal 7 dorsal oblique muscle 4
Species: Drosophila melanogaster
Database: FlyBase phenotype annotations (phenotypic class, or the anatomical structure affected)
Description: Any muscle cell (FBbt:00005074) that is part of some abdominal 7 dorsal oblique muscle 4 (FBbt:00058726).
Identifier: FBbt:00000922
Synonyms: A7 DO4 cell
Parent terms: is a muscle cell of A1-7 dorsal oblique muscle 4; is a abdominal 7 dorsal oblique muscle cell; part of abdominal 7 dorsal oblique muscle 4

Genes whose perturbation gives this phenotype (2):
- insc (inscuteable): insc<P8> PMID:7615665
- rho (rhomboid): rho<5> PMID:2110920
